monoatomic ion antiporter activity involved in regulation of postsynaptic membrane potential (GO:0099580)
Rattus norvegicus, miEAA, GO Annotations indirect mature

microRNAs (1):
rno-miR-1-3p
